# Z disc

Organism: Mus musculus
Source: Gene Ontology annotations
Aspect: cellular component
Evidence codes: IBA biological aspect of ancestor; IDA direct assay; IEA electronic annotation; IMP mutant phenotype; ISA sequence alignment; ISO sequence orthology; ISS sequence or structural similarity; TAS traceable author statement

Platelike region of a muscle sarcomere to which the plus ends of actin filaments are attached.

Genes annotated directly (89):
- 3425401B19Rik (RIKEN cDNA 3425401B19 gene): is active in, IBA | located in, IDA PMID:28717008; IEA; ISO
- Actn1 (actinin, alpha 1): is active in, IBA | located in, IDA PMID:15665106; IDA (part of cardiac muscle cell) PMID:18332105; IDA (part of cardiac muscle cell) PMID:20215401; IDA PMID:20368620; 2 more
- Actn2 (actinin alpha 2): is active in, IBA | located in, IDA PMID:15665106; IDA (part of cardiac muscle cell; part of heart) PMID:16407236; IDA (part of cardiac muscle cell) PMID:17110593; IDA PMID:17360664; 8 more
- Actn3 (actinin alpha 3): is active in, IBA | located in, IDA (part of cardiac muscle cell) PMID:20215401; IDA PMID:20368620; IEA
- Actn4 (actinin alpha 4): is active in, IBA | located in, IDA (part of cardiac muscle cell) PMID:20215401; IDA PMID:20368620; IEA
- Ahnak2 (AHNAK nucleoprotein 2): located in, IDA (part of cardiac muscle cell) PMID:15007166
- Akap4 (A kinase anchor protein 4): located in, IDA PMID:17923693
- Aldoa (aldolase A, fructose-bisphosphate): located in, IDA (part of skeletal muscle fiber triad) PMID:18676612
- Ank2 (ankyrin 2, brain): located in, IDA PMID:11781319; IDA (part of heart) PMID:12571597; IDA (part of cardiac muscle cell; part of heart ventricle) PMID:17416611; IDA PMID:17884088; 1 more
- Asb2 (ankyrin repeat and SOCS box-containing 2): located in, IDA PMID:26343497; IEA
- Bag3 (BCL2-associated athanogene 3): located in, IDA (part of striated muscle tissue) PMID:16936253; IDA (part of soleus) PMID:20060297
- Cacna1c (calcium channel, voltage-dependent, L type, alpha 1C subunit): located in, IDA (part of regular ventricular cardiac myocyte) PMID:19383796; ISO
- Cacna1d (calcium channel, voltage-dependent, L type, alpha 1D subunit): located in, IDA (part of cardiac muscle cell) PMID:17110593
- Capzb (capping actin protein of muscle Z-line subunit beta): located in, IDA (part of heart) PMID:10601341; IEA; ISA (part of muscle cell; part of heart) PMID:7929588
- Casq2 (calsequestrin 2): is active in, IBA | located in, IDA (part of regular ventricular cardiac myocyte) PMID:19383796; ISO
- Cavin4 (caveolae associated 4): located in, IDA (part of cardiac muscle cell) PMID:18332105; ISO PMID:18332105
- Cryab (crystallin, alpha B): located in, IDA PMID:14627610
- Csrp3 (cysteine and glycine-rich protein 3): is active in, IBA | located in, IDA PMID:15665106; ISO; IEA
- Ctnnb1 (catenin beta 1): located in, IDA (part of cell of skeletal muscle; part of diaphragm) PMID:8821035; IDA (part of cardiac muscle cell; part of heart) PMID:8821035
- Des (desmin): is active in, IBA | located in, IDA PMID:10532952; IDA PMID:11694502; IDA PMID:14627610; IDA PMID:15138196; 4 more
- Dmd (dystrophin, muscular dystrophy): located in, IDA PMID:7890770
- Dnajb4 (DnaJ heat shock protein family (Hsp40) member B4): located in, ISS; IEA; ISO
- Dst (dystonin): is active in, IDA (part of striated muscle cell; part of heart) PMID:19932097 | located in, IDA PMID:19932097; IDA PMID:20209123; IEA; ISO
- Fbxo32 (F-box protein 32): located in, IDA PMID:19850579
- Fhl2 (four and a half LIM domains 2): located in, IDA PMID:22851699; IEA; ISO
- Fhl3 (four and a half LIM domains 3): located in, IDA (part of soleus) PMID:12704194
- Flna (filamin, alpha): located in, IDA (part of regular atrial cardiac myocyte) PMID:24951510
- Ggps1 (geranylgeranyl diphosphate synthase 1): located in, ISS; IEA; ISO
- Glrx3 (glutaredoxin 3): located in, IDA PMID:18258855; IEA
- Homer1 (homer scaffolding protein 1): located in, IDA (part of skeletal musculature) PMID:18268005
- Hspb1 (heat shock protein family B (small) member 1): located in, IDA PMID:14627610
- Igfn1 (immunoglobulin-like and fibronectin type III domain containing 1): located in, IDA PMID:20206623; IEA
- Itgb1bp2 (integrin beta 1 binding protein 2): is active in, IBA | located in, IDA PMID:10506186
- Jph1 (junctophilin 1): located in, IDA PMID:12135771
- Jph2 (junctophilin 2): located in, IDA (part of striated muscle tissue) PMID:10949023
- Jup (junction plakoglobin): located in, IDA (part of cell of skeletal muscle; part of diaphragm) PMID:8821035; IDA (part of cardiac muscle cell; part of heart) PMID:8821035
- Kbtbd13 (kelch repeat and BTB (POZ) domain containing 13): located in, ISO PMID:31671076
- Kcnn2 (potassium intermediate/small conductance calcium-activated channel, subfamily N, member 2): located in, IDA (part of cardiac muscle cell) PMID:17110593; IDA (part of fetal cardiomyocyte) PMID:19815520; IDA (part of regular atrial cardiac myocyte) PMID:24951510; IEA
- Krt19 (keratin 19): located in, IDA (part of cardiac muscle cell) PMID:15247274
- Krt8 (keratin 8): located in, IDA (part of cardiac muscle cell) PMID:15247274; ISO
- Ky (kyphoscoliosis peptidase): located in, IDA PMID:20206623; IEA
- Ldb3 (LIM domain binding 3): is active in, IBA | located in, IDA (part of cardiac muscle cell; part of left ventricle cardiac muscle) PMID:16481394; IDA (part of striated muscle tissue) PMID:19047374; IEA; ISO; 1 more
- Myh6 (myosin, heavy polypeptide 6, cardiac muscle, alpha): located in, IDA (part of cardiac muscle cell) PMID:21126233
- Myh7 (myosin, heavy polypeptide 7, cardiac muscle, beta): located in, IDA (part of cardiac muscle cell) PMID:21126233
- Myl12b (myosin, light chain 12B, regulatory): located in, IDA (part of cardiac muscle cell) PMID:21126233
- Myl9 (myosin, light polypeptide 9, regulatory): located in, IDA (part of cardiac muscle cell) PMID:21126233
- Myo18b (myosin XVIIIb): located in, IDA (part of striated muscle tissue) PMID:18761673
- Myot (myotilin): located in, IDA (part of striated muscle tissue) PMID:19047374; IEA; ISO; ISO PMID:10958653
- Myoz1 (myozenin 1): is active in, IBA | located in, IEA
- Myoz2 (myozenin 2): is active in, IBA | located in, IDA (part of heart) PMID:15543153; IDA PMID:15665106; IEA
- Myoz3 (myozenin 3): is active in, IBA | located in, IDA PMID:11842093; IEA
- Mypn (myopalladin): colocalizes with, IDA PMID:11309420; IEA; ISO | located in, IEA; ISO
- Neb (nebulin): located in, IDA PMID:20368620; IEA; ISO
- Nexn (nexilin): is active in, IBA | located in, ISS; IEA; ISO
- Nos1 (nitric oxide synthase 1, neuronal): located in, IDA (part of heart; part of sarcoplasmic reticulum) PMID:19800018
- Nos1ap (nitric oxide synthase 1 (neuronal) adaptor protein): located in, IDA (part of heart; part of sarcoplasmic reticulum) PMID:19800018
- Nrap (nebulin-related anchoring protein): is active in, IBA | located in, IEA
- Obscn (obscurin, cytoskeletal calmodulin and titin-interacting RhoGEF): is active in, IBA | located in, IDA PMID:23392350; ISO; IEA
- Palld (palladin, cytoskeletal associated protein): located in, IDA PMID:10931874; IEA; ISO
- Pde4b (phosphodiesterase 4B, cAMP specific): located in, IMP (part of regular ventricular cardiac myocyte) PMID:21670503
- Pdlim1 (PDZ and LIM domain 1 (elfin)): is active in, IBA | located in, IEA; ISO
- Pdlim3 (PDZ and LIM domain 3): is active in, IBA | located in, TAS PMID:11238905; IEA; ISO
- Pdlim5 (PDZ and LIM domain 5): is active in, IBA | located in, IDA PMID:10833443
- Pgm5 (phosphoglucomutase 5): located in, IDA PMID:7890770
- Plec (plectin): is active in, IDA PMID:17389230
- Ppp1r12a (protein phosphatase 1, regulatory subunit 12A): is active in, IBA | located in, IDA PMID:11067852
- Ppp1r12b (protein phosphatase 1, regulatory subunit 12B): is active in, IBA | located in, IDA PMID:11067852
- Ppp2r5a (protein phosphatase 2, regulatory subunit B', alpha): located in, IDA (part of cardiac muscle cell; part of heart ventricle) PMID:17416611; IEA; ISO
- Ppp3ca (protein phosphatase 3, catalytic subunit, alpha isoform): located in, IDA PMID:15665106; IEA
- Ppp3cb (protein phosphatase 3, catalytic subunit, beta isoform): located in, IDA (part of cardiac muscle cell) PMID:19287093
- Psen2 (presenilin 2): located in, IDA PMID:16204356
- Rtl1 (retrotransposon Gaglike 1): is active in, IDA PMID:32878913 | located in, IDA PMID:32878913
- Rtn2 (reticulon 2 (Z-band associated protein)): located in, IDA PMID:10672514; IEA
- Ryr2 (ryanodine receptor 2, cardiac): is active in, IBA | located in, IDA PMID:16204356; IDA (part of regular ventricular cardiac myocyte) PMID:19383796; ISO; IEA
- Scn1a (sodium channel, voltage-gated, type I, alpha): located in, IDA PMID:17884088
- Scn3b (sodium channel, voltage-gated, type III, beta): located in, IDA PMID:17884088
- Scn8a (sodium channel, voltage-gated, type VIII, alpha): located in, IDA PMID:17884088
- Sphkap (SPHK1 interactor, AKAP domain containing): located in, IDA (part of cardiac muscle cell) PMID:22084075
- Sptan1 (spectrin alpha, non-erythrocytic 1): located in, IDA (part of cardiac muscle cell) PMID:15247274
- Sri (sorcin): located in, IDA PMID:12754254; IDA PMID:16204356; ISO; IEA
- Stub1 (STIP1 homology and U-Box containing protein 1): is active in, IBA | located in, IDA (part of soleus) PMID:20060297
- Sync (syncoilin): is active in, IBA | located in, IDA PMID:11694502
- Syne2 (spectrin repeat containing, nuclear envelope 2): located in, IDA (part of muscle cell) PMID:15671068; IEA; ISO
- Synpo2 (synaptopodin 2): is active in, IBA | located in, ISS; IEA; ISO; ISA PMID:11673475
- Synpo2l (synaptopodin 2-like): is active in, IBA | located in, IDA (part of cardiac muscle cell) PMID:20215401; IDA PMID:29206857
- Tcap (titin-cap): is active in, IBA | located in, IDA PMID:9817758; IEA; ISO
- Trim63 (tripartite motif-containing 63): located in, ISS; IEA; ISO
- Ttn (titin): located in, IDA PMID:15138196; IDA (part of cardiac muscle cell; part of left ventricle cardiac muscle) PMID:16481394; IEA; ISO; 1 more
- Xirp2 (xin actin-binding repeat containing 2): located in, IDA (part of cardiac muscle cell; part of heart) PMID:17046827

Genes annotated directly: located in, ISO (18):
Stk11, Kcne1, Synm, Fkbp1a, Adra1a, Pak1, Grin2b, S100a1, Pgm1, Anxa5, Hdac4, Pygm, Cfl2, Slc8a1, Vcl, Ank1, Cab39, Grk3

Genes annotated directly: located in, ISS; ISO (4):
Ank3 Bin1 Capn3 Slc4a1

Genes annotated directly: located in, ISO; IEA (5):
- Prkd1 (protein kinase D1)
- Kcna5 (potassium voltage-gated channel, shaker-related subfamily, member 5)
- Cav3 (caveolin 3)
- Slc2a1 (solute carrier family 2 (facilitated glucose transporter), member 1)
- Fbxl22 (F-box and leucine-rich repeat protein 22)

Genes annotated directly: located in, IEA (16):
Fbp2, Fbxo22, Fhod3, Flnb, Flnc, Frg1, Kcnn1, Kcnn3, Myzap, Parva, Parvb, Slmap, Smn1, Sorbs2, Trim54, Unc45b

Genes annotated directly: is active in, IBA (9):
Csrp2, Csrp1, Pdlim2, Pdlim4, Pdlim7, Ryr3, Ryr1, Synpo, Casq1

Genes annotated directly: located in, IEA; ISO (7):
Atp2b4, Bmp10, Dnajb6, Fkbp1b, Hrc, Nebl, Scn5a

Identifier: GO:0030018
Synonyms: Z band; Z disk; Z line
Parent terms: is a cellular anatomical structure; part of I band
Child terms with annotated genes: titin-telethonin complex (2)
